Organism: Xenopus laevis
Source: Alliance of Genome Resources disease annotations
Further genes annotated only to more specific terms: 1020
Evidence codes: IEA electronic annotation

Associated genes (8):
- ctla4.L (cytotoxic T-lymphocyte associated protein 4 L homeolog): implicated via orthology, IEA based on CTLA4 (Hsa)
- itgb2.L (integrin subunit beta 2 L homeolog): implicated via orthology, IEA based on ITGB2 (Hsa)
- bmpr1a.S (bone morphogenetic protein receptor type 1A S homeolog): implicated via orthology, IEA based on BMPR1A (Hsa)
- slc10a2.L (solute carrier family 10 (sodium/bile acid cotransporter), member 2 L homeolog): implicated via orthology, IEA based on SLC10A2 (Hsa)
- bmpr1a.L (bone morphogenetic protein receptor type 1A L homeolog): implicated via orthology, IEA based on BMPR1A (Hsa)
- ctla4.S (cytotoxic T-lymphocyte associated protein 4 S homeolog): implicated via orthology, IEA based on CTLA4 (Hsa)
- slc10a2.S (solute carrier family 10 (sodium/bile acid cotransporter), member 2 S homeolog): implicated via orthology, IEA based on SLC10A2 (Hsa)
- nlrc4.L (NLR family, CARD domain containing 4 L homeolog): implicated via orthology, IEA based on NLRC4 (Hsa)

Disease: intestinal disease
A gastrointestinal system disease that is located in the intestine.
Identifier: DOID:5295
Synonyms: intestinal diseases
Parent terms: is a gastrointestinal system disease
Child terms with annotated genes: inflammatory bowel disease (151); intestinal schistosomiasis (6); sitosterolemia (2); enterokinase deficiency (2); intestinal atresia (5); short bowel syndrome (2); rectal disease (697); cecal disease (3); Peutz-Jeghers syndrome (2); duodenum disease (14); colonic disease (773); Cronkhite-Canada syndrome (23); diverticulitis (4); intestinal obstruction (112); Ileal Diseases (2); Intestinal Neoplasms (634); Enterocolitis (8); Parasitic Intestinal Diseases (1); Malabsorption Syndromes (42); Enteritis (2); bowel dysfunction (5)
